Gene set: CDH23-AS1
Species: Homo sapiens
Database: Enrichr library lncHUB lncRNA Co-Expression
Set type: genes whose expression correlates most with the named gene across public RNA-seq samples
Resource: https://amp.pharm.mssm.edu/lnchub/

Genes (100):
- SLC7A11 (solute carrier family 7 member 11)
- H3C1 (H3 clustered histone 1)
- F13A1 (coagulation factor XIII A chain)
- OR2B2 (olfactory receptor family 2 subfamily B member 2)
- H2BC13 (H2B clustered histone 13)
- CD163L1 (CD163 molecule like 1)
- SLC35G4 (solute carrier family 35 member G4)
- H1-5 (H1.5 linker histone, cluster member)
- H4C6 (H4 clustered histone 6)
- STAB1 (stabilin 1)
- H2AC14 (H2A clustered histone 14)
- CDR1 (cerebellar degeneration related 1)
- H2AC11 (H2A clustered histone 11)
- WDR74 (WD repeat domain 74)
- AFG2A (AAA ATPase AFG2A)
- H2AC12 (H2A clustered histone 12)
- CR1 (complement C3b/C4b receptor 1 (Knops blood group))
- SLC25A2 (solute carrier family 25 member 2)
- OR6J1 (olfactory receptor family 6 subfamily J member 1)
- H4C12 (H4 clustered histone 12)
- H2BC10 (H2B clustered histone 10)
- H3C15 (H3 clustered histone 15)
- ADAP2 (ArfGAP with dual PH domains 2)
- OR4D2 (olfactory receptor family 4 subfamily D member 2)
- CD209 (CD209 molecule)
- H2AC17 (H2A clustered histone 17)
- TAAR5 (trace amine associated receptor 5)
- H3C14 (H3 clustered histone 14)
- H3C13 (H3 clustered histone 13)
- CCN4 (cellular communication network factor 4)
- H2AC20 (H2A clustered histone 20)
- H3C7 (H3 clustered histone 7)
- H2AC7 (H2A clustered histone 7)
- H3C4 (H3 clustered histone 4)
- H4C2 (H4 clustered histone 2)
- H2AC16 (H2A clustered histone 16)
- H4C16 (H4 histone 16)
- H4C11 (H4 clustered histone 11)
- OR6F1 (olfactory receptor family 6 subfamily F member 1)
- OR8B12 (olfactory receptor family 8 subfamily B member 12)
- H2BC9 (H2B clustered histone 9)
- NAA11 (N-alpha-acetyltransferase 11, NatA catalytic subunit)
- CYLC2 (cylicin 2)
- H4C4 (H4 clustered histone 4)
- SOST (sclerostin)
- NID2 (nidogen 2)
- H2BC15 (H2B clustered histone 15)
- TMPPE (transmembrane protein with metallophosphoesterase domain)
- TRIM77 (tripartite motif containing 77)
- ZNF746 (zinc finger protein 746)
- H3C12 (H3 clustered histone 12)
- SGCZ (sarcoglycan zeta)
- H2AC13 (H2A clustered histone 13)
- OR51B6 (olfactory receptor family 51 subfamily B member 6)
- SIGLEC1 (sialic acid binding Ig like lectin 1)
- ZSCAN5B (zinc finger and SCAN domain containing 5B)
- OR52E4 (olfactory receptor family 52 subfamily E member 4)
- H3C8 (H3 clustered histone 8)
- TNS3 (tensin 3)
- H2BC17 (H2B clustered histone 17)
- WNT5A (Wnt family member 5A)
- H2AC21 (H2A clustered histone 21)
- H4C5 (H4 clustered histone 5)
- OR8K1 (olfactory receptor family 8 subfamily K member 1)
- IL31RA (interleukin 31 receptor A)
- BDKRB2 (bradykinin receptor B2)
- TMEM225 (transmembrane protein 225)
- H3C10 (H3 clustered histone 10)
- NSUN3 (NOP2/Sun RNA methyltransferase 3)
- H2BC7 (H2B clustered histone 7)
- ELOA3P (elongin A3, pseudogene)
- H1-3 (H1.3 linker histone, cluster member)
- H3C11 (H3 clustered histone 11)
- CYP26B1 (cytochrome P450 family 26 subfamily B member 1)
- H2AC15 (H2A clustered histone 15)
- SLC35G3 (solute carrier family 35 member G3)
- OR52B6 (olfactory receptor family 52 subfamily B member 6)
- DSPP (dentin sialophosphoprotein)
- ZNF469 (zinc finger protein 469)
- OVOL3 (ovo like zinc finger 3)
- OR52I2 (olfactory receptor family 52 subfamily I member 2)
- H1-4 (H1.4 linker histone, cluster member)
- CCR3 (C-C motif chemokine receptor 3)
- OR9I1 (olfactory receptor family 9 subfamily I member 1)
- H4C1 (H4 clustered histone 1)
- OR4K2 (olfactory receptor family 4 subfamily K member 2)
- DEFB112 (defensin beta 112)
- OR52B2 (olfactory receptor family 52 subfamily B member 2)
- OR52N1 (olfactory receptor family 52 subfamily N member 1)
- UPK3A (uroplakin 3A)
- GOLGA6C (golgin A6 family member C)
- NCF4 (neutrophil cytosolic factor 4)
- H2AC4 (H2A clustered histone 4)
- ABCA1 (ATP binding cassette subfamily A member 1)
- OR1J4 (olfactory receptor family 1 subfamily J member 4)
- OR52E8 (olfactory receptor family 52 subfamily E member 8)
- POMK (protein O-mannose kinase)
- PROP1 (PROP paired-like homeobox 1)
- ADAMTS14 (ADAM metallopeptidase with thrombospondin type 1 motif 14)
- OR2A12 (olfactory receptor family 2 subfamily A member 12)
